Organism: Homo sapiens
Source: Human Phenotype Ontology gene annotations

Genes with this phenotype in their diseases (1):
- GLE1 (GLE1 RNA export mediator): lethal congenital contracture syndrome 1 (OMIM:253310)

Phenotype: Widening of cervical spinal canal
Identifier: HP:0004571
Parent terms: is a Abnormal cervical spine morphology
